Gene set: METHADONE
Species: Homo sapiens
Database: Enrichr library DGIdb Drug Targets 2024
Set type: protein targets of a drug or compound
Resource: https://dgidb.org/

Genes (26):
NR1I2, BDNF, KCNH2, NTRK2, KCNJ6, POR, BDNF-AS, OPRM1, CDH2, SLC6A4, NECTIN4, TXNRD2, ALDH5A1, NPY1R, CCL11, NPY5R, H2AX, ABCB1, CYP3A4, NR3C1, CRY1, CYP2A7P1, TH, LEP, ACHE,
MYOCD
